# negative regulation of gene expression

Organism: Schizosaccharomyces pombe
Source: Gene Ontology annotations
Aspect: biological process
Evidence codes: EXP inferred from experiment; IDA direct assay; IEA electronic annotation; IMP mutant phenotype

Any process that decreases the frequency, rate or extent of gene expression. Gene expression is the process in which a gene's coding sequence is converted into a mature gene product (protein or RNA).

Genes annotated directly (5):
- caf1 (CCR4-NOT core DEDD family RNase subunit Caf1): involved in, IDA (happens during cellular response to zinc ion starvation) PMID:39761853
- ccr4 (CCR4-Not complex subunit Ccr4): involved in, IDA (happens during cellular response to zinc ion starvation) PMID:39761853
- dcr1 (dicer): involved in, IMP PMID:17981703
- msa1 (RNA-binding protein Msa1): involved in, IMP PMID:15166138
- rpl3001 (60S ribosomal protein eL30): involved in, EXP PMID:21981922

Genes annotated directly: involved in, IEA (4):
rex3, seb1, rex1, cid14

Further genes annotated to more specific terms (206):
aes1, ago1, air1, arb1, arb2, ash2, atf1, bdf2, cbc1, cbc2, cbc3, cdc20, chp1, chp2, cid1, cid11, cid12, cid13, cid16, clr1, clr2, clr3, clr4, clr5, clr6,
cpc2, csl4, cti1, ctr1, cue2, cul4, cwf10, dbp2, dcp1, dcp2, ddb1, dhp1, din1, dis3, dis32, dom34, dsh1, eap1, ebs1, edc1, edc3, epe1, erh1, ers1, exo2,
fal1, fft1, fft2, fft3, gcn1, gcn2, hat1, hbs1, hen1, hht1, hht2, hht3, hif2, hos2, hrb1, hri1, hri2, hrr1, hst2, hst4, hta1, hta2, iss1, iss10, leo1,
lid2, lsd1, lsd2, lsm1, lsm4, lsm7, mei2, mit1, mmi1, mnh1, mni1, mot2, mpd2, mpf1, mpf2, mpp6, mrpl23, mrt4, mst2, mtl1, mtr3, nab2, nhm1, not1, not11,
not2, not3, nrl1, nst1, pab2, pabp, pac1, paf1, pan2, pan3, pcr1, pdc1, pdc2, pet127, phf1, phf2, php3, php5, pht1, pir2, pla1, pnn1, pob3, pop8, ppk26,
prp10, prp39, pst1, puf1, puf2, puf3, puf4, puf5, rad25, raf1, raf2, rbx1, rcd1, rdp1, rec14, red1, red5, rik1, rmp1, rna15, rnc1, rpb2, rpl1601, rpl1602, rpl1603,
rrp4, rrp40, rrp41, rrp42, rrp43, rrp45, rrp46, rrp6, rrp8, rsc7, rsm1, sdc1, set1, set13, set3, sfh1, sgf73, shg1, sir2, ski2, ski3, ski7, snd1, snf21, snf22,
snt1, spf1, SPOM_SPAC4H3.06, SPOM_SPBC609.01, SPOM_SPBC9B6.11C, spt16, srp2, ssp2, stc1, ste13, sts5, sty1, sum2, sum3, sup35, swd1, swd2, swd3, swi6, swt1, tas3, thi1, tif45, tif452, tri1,
ubi4, upf1, upf2, upf3, vts1, zfs1

Identifier: GO:0010629
Parent terms: is a regulation of gene expression; is a negative regulation of macromolecule biosynthetic process
Regulates: negatively regulates gene expression
Child terms with annotated genes: mRNA catabolic process (106); transposable element silencing (4); negative regulation of translation (21); regulatory ncRNA-mediated gene silencing (45); negative regulation of gene expression, epigenetic (90); mRNA destabilization (50)
